autosomal recessive limb-girdle muscular dystrophy type 28
Homo sapiens, Alliance of Genome Resources disease annotations

An autosomal recessive limb-girdle muscular dystrophy characterized by progressive muscle weakness affecting the proximal and axial muscles of the upper and lower limbs that has material basis in homozygous or compound heterozygous mutation in the HMGCR gene on chromosome 5q13.

Identifier: DOID:0061130
Synonyms: autosomal recessive limb-girdle muscular dystrophy-28; LGMDR28; Limb-girdle, type 28R; MYOPATHY, LIMB-GIRDLE, ADULT-ONSET
Parent terms: is a autosomal recessive limb-girdle muscular dystrophy
Evidence codes: IAGP association of genotype and phenotype

Associated genes (1):
- HMGCR (3-hydroxy-3-methylglutaryl-CoA reductase): implicated, IAGP
